# MRPL52

Organism: Homo sapiens
Source: miEAA, miRTarBase mature

microRNAs (26):
- hsa-miR-454-3p
- hsa-miR-4295
- hsa-miR-6813-3p
- hsa-miR-4726-3p
- hsa-miR-130b-3p
- hsa-miR-3198
- hsa-miR-4779
- hsa-miR-301a-3p
- hsa-miR-3666
- hsa-miR-122-5p
- hsa-miR-7973
- hsa-miR-6759-3p
- hsa-miR-4438
- hsa-miR-3650
- hsa-miR-4309
- hsa-miR-6808-3p
- hsa-miR-301b-3p
- hsa-miR-6504-3p
- hsa-miR-4266
- hsa-miR-6807-5p
- hsa-miR-106a-3p
- hsa-miR-500b-3p
- hsa-miR-504-3p
- hsa-miR-130a-3p
- hsa-miR-7151-3p
- hsa-miR-4695-5p
